Kinase: CSK (C-terminal Src kinase)
Species: Homo sapiens
Database: KEA3, ARCHS4.coexp library
Content: genes co-expressed with the kinase across public RNA-seq samples

Co-expressed genes (300):
FFAR2, MAN2B1, TRABD, TMC6, FGR, NCF4, FRAT2, RASSF2, DNM2, HDAC10, LRRC25, ATG16L2, LILRA6, FCN1, OSCAR, DENND1C, LFNG, S1PR4, LILRB2, SELPLG, PCBP1, TLR8, RAC2, GRB2, SYK,
SECTM1, SAP25, VNN2, CORO1A, ANXA11, LGALS9, WAS, KLF16, TAP2, STXBP2, GNB2, KCNAB2, FCGR3B, JAML, ATXN7L3, DPEP2, BTN3A1, TLN1, RNF166, EVL, FMNL1, PSD4, MYO1F, EHBP1L1, TLE5,
NFAM1, C5AR1, PKN1, LILRB3, LYN, MARK2, LENG8, ZAP70, OAZ1, GNAI2, RASGRP4, CYTH4, LSP1, TCIRG1, MAP3K11, RASSF5, GMIP, ZDHHC18, SPI1, DOCK8, RAB43, PNPLA6, RARA, ICAM3, GIMAP1-GIMAP5,
TMC8, NLRC5, LILRA2, TYK2, MSRB1, DENND4B, ABCA7, TAP1, ARHGEF18, RGS19, FCMR, PILRA, UBALD2, TEPSIN, RBM38, MLLT6, PBX2, NADK, CEACAM3, ZBTB7B, RXRA, EVI2B, CARMIL2, FPR2, ZNF316,
DHX34, ITGAX, IMPDH1, PLEKHO2, RIPOR2, RASGRP2, RPL28, PPP1R9B, HLA-C, KLF2, NCF2, CD79A, HLA-E, FGD3, ARHGAP4, STAT5B, ADGRE3, SBNO2, MCL1, ARHGAP9, BLK, SEMA4D, PLCB2, TNFRSF14, AP5B1,
FRAT1, MOB3A, RAB35, IL16, VASP, CORO7, MBOAT7, FERMT3, RASAL3, ARHGAP45, USF2, PREX1, R3HDM4, DOCK2, ATP2A3, IFITM2, PIK3CD, ITGAL, GIMAP8, TNFRSF10C, MNDA, SUN2, TXNIP, FAM53B, INPP5D,
PPM1M, ALOX5, THEMIS2, UNC93B1, ELF4, ADGRE5, RIN3, PTAFR, CSF3R, EML3, PARVG, GRK2, ACAP1, NBEAL2, CD37, NRROS, MYO1G, HLA-B, FUT7, RAVER1, HCLS1, FBRS, WDTC1, SMAP2, ZNF865,
AKNA, SELL, IL4R, CSNK1G2, PRKCD, PITPNM1, ABHD17A, OGFR, PPP6R1, UNC13D, ADCY7, NCF1, MED25, MAP3K3, RNF44, UPF1, NCF1C, ADAM8, CTSS, LRP10, STK40, SEPTIN9, PTPN6, PHOSPHO1, FPR1,
KLF13, TYMP, LRCH4, YPEL3, TGFB1, CNN2, LITAF, SH3BP5L, SIRPB2, CCDC88C, ANKRD13D, GPSM3, TBC1D10C, STK10, PARP10, MMP25, COTL1, CXCR2, IL17RA, RGS14, MYO9B, ZNF467, SIPA1, ARHGAP27, CTDSP1,
CARD11, TFEB, SIGLEC14, CLASRP, ABTB1, LIMD2, CCDC88B, SH3BP2, CD53, LILRA1, RAPGEF1, ZYX, ETS1, CYBA, SLC12A9, ARHGEF1, ITGB2, SH3BP1, CYTH1, STAT6, HCK, ARHGEF2, GRK6, U2AF2, PTK2B,
LAPTM5, FLOT2, FAM157A, APBB1IP, INO80E, ARHGAP25, RPS6KA1, PACS1, TAGLN2, SIRPB1, PSTPIP1, CSF2RB, TMEM259, WIPF1, IL6R, FAM78A, SASH3, PPP1R18, P2RY13, ARAP1, ADGRG3, CD7, PRKD2, GLT1D1, LCP1,
ARRB2, RHOG, XPO6, TRANK1, HK3, SIGLEC5, ISY1-RAB43, ARHGAP30, ANAPC2, HLA-A, JADE2, DCAF15, APOBR, NOP53, MKNK2, TNFRSF1B, MSN, CXCR1, CFP, DOK3, NFKB2, EFHD2, SF1, NCF1B, SHKBP1
